# communication disorder

Organism: Homo sapiens
Source: Rat Genome Database disease ontology annotations
Further genes annotated only to more specific terms: 498
Evidence codes: IAGP association of genotype and phenotype

A specific developmental disorder that involves specific developmental disorders of speech and language.

Genes annotated directly (3):
- COL6A3 (collagen type VI alpha 3 chain): IAGP PMID:35642741
- NDUFA11 (NADH:ubiquinone oxidoreductase subunit A11): IAGP PMID:35642741
- DDB1 (damage specific DNA binding protein 1): IAGP PMID:35642741

Identifier: DOID:2033
Synonyms: Acquired Communication Disorder; acquired communication disorders; Childhood Communication Disorder; childhood communication disorders; Communication Disabilities; Communication Disability
Parent terms: is a specific developmental disorder; is a Neurobehavioral Manifestations; is a Neurodevelopmental Disorders
Child terms with annotated genes: agnosia (78); learning disability (172); Social Communication Disorder (1); speech disorder (179); language disorder (212)
